Gene set: GOBP_POSITIVE_REGULATION_OF_CELLULAR_COMPONENT_ORGANIZATION
Species: Mus musculus
Database: MSigDB 2026.2.Mm, GO biological process
Description: positive regulation of cellular component organization
Exact source: GO:0051130

Members (1326):
Negr1, Tmem216, Cdh2, Hnrnpd, Nvl, Dynll1, Brcc3, Auts2, Rims2, Lnpk, Epb41l5, Rab11a, Dscam, Grid2, Dnm2, Bax, Gpr18, Chek2, Lrp1, Or6a2, Ccp110, Epha4, Pros1, Cdc20, Wasf3,
Crbn, Cpb2, Gdf15, Edn3, Stxbp1, Cct6a, Fgf8, Piezo1, Ube2v2, Fut9, Ptges3, Itgb1bp1, Palld, Bmp10, Smad4, Sorbs3, Abcb7, Alk, Snx30, Ubap2l, Pnkp, Fam98a, Wnt4, 1810009A15Rik, Golga2,
Clstn1, Stap1, Rhoq, Skap1, Cask, Pde4dip, Wars1, Msx2, Clip3, Hyal1, Cldn1, Plcg2, Mre11a, Spire1, Adam9, Colec11, Sgo2a, Trpv4, Tppp2, Nptn, Setx, Adcy7, Irgm2, Hnrnpa1, Pan2,
Ddx56, Il6, Mfn1, Cdc23, Tiam1, Sh3glb1, Eps8l2, Myo5b, Gch1, Def8, Mapre1, Fyco1, Cdh4, Ccl21a, Bin1, Ripor2, Stk11, Il2rb, Sez6, Stau2, Vtn, Cdh17, C2cd5, Atr, Mapt,
Rph3a, Nme1, Wipi1, Obsl1, Vil1, Fgfr1, Trim27, Trhr, Pdgfrb, Snx27, Tenm3, Cbfa2t2, Zfp13, Pgam5, Tfrc, Mtss1, Parp6, Arsb, Bik, Zfyve27, Mien1, Pot1a, Kcnk6, Fas, Dusp3,
Opcml, Cct8, Atg5, Bub1, Serpinf2, Tgfb3, Lrrn1, Avil, Epha1, Alox15, Sh3gl2, Evl, Sting1, Zfp804a, Tnfsf14, Flt3l, Tesk1, Fn1, Lrp6, Mob2, Kat2b, Id1, Unc13a, Ocstamp, Grem1,
Rapgef2, Dll1, Gnl3, Nfatc2, Mir124a-2, Amigo1, Grip2, Ccl11, Nedd4l, Rtn4, Casr, Ptprj, Spast, Map4k4, Lrsam1, Brk1, Fmn1, Popdc1, Vasp, Rrn3, Ankrd66, Lrrk2, Ift20, Igtp, Ppp2ca,
Mapkapk5, Tub, Numb, Fchsd2, Gm14137, Nphp1, Fcgr3, Ephb1, Smpd3, L1cam, Pip4k2b, Pla2g3, Ncapd2, Phip, Ralb, Slc11a1, Ntrk1, Drd3, S100a9, Lrrc7, Hif1a, Fasl, Pml, Tgfb1, Tubb2b,
Cep135, Vldlr, Appl2, Actr8, Atrx, Dvl1, Plce1, Tlr9, Tom1, Cdkn1b, Adgrb1, Metrn, Ptpn5, Tac1, Doc2a, Cxcl12, Ager, Stmp1, Eif4g2, Ins2, F2rl1, Hamp2, Hsp90aa1, Csnk1a1, Ehd2,
Cacna1b, Syt8, Itga3, Il4, Ccl24, Pparg, Lpar1, Snx4, Plxnd1, Atg7, Nphs1, Plau, Ep300, Spidr, Efemp1, Btk, Neu1, Cnot2, Ambra1, Pld6, Slit2, Cdkl5, Rala, Dvl2, Ralbp1,
Anxa1, Sphk1, Ist1, Ss18l1, Becn1, Sgip1, Ache, Tgfbr1, Lrp2, Flot1, Marchf5, Aurka, Abi2, Mdk, Trabd2b, Fzd1, Saxo1, Wnk1, Srpx2, Fermt2, Mcu, Fbxo38, Bcr, Mtor, Washc5,
Ret, Tnf, Bcl2l1, Atp8a2, Il2rg, Arhgef10, Tgfb2, Creb1, Cd28, Cct7, Cdc42ep3, Lims1, Mmp1b, Isg15, Poc1b, Hspb1, Serpine2, Cd14, Cd24a, Nrdc, Epo, Camk1d, Abca3, Nphp4, Psrc1,
Iqgap1, Gda, Tnfsf10, Ehd1, Lrp5, Prkaa1, Wdr45, Atoh7, Hspa8, Irx3, Dlg5, Ccl26, Scgb3a1, Bcl11a, Add1, Clip1, Vps4b, Cd47, Dcstamp, Ice1, Hrk, Slf1, Arhgap35, Enc1, Rabl3,
Alkal1, Cttn, Ift88, Icam1, Fen1, Sox9, Ckap5, Tapt1, Cep120, Dazl, Ahi1, Oxt, Lcn2, Ddx3x, Prkce, Psmc5, Adgrl1, Efnb3, Mad2l1bp, Pfn2, Fmr1, Dcx, Nbn, Ahr, Bag4,
Stub1, Ruvbl2, Ldlrap1, Dpysl3, Gsk3b, Slain2, S100a10, Fbxo5, Gcm1, Tbc1d24, Il4ra, Stat3, E130311K13Rik, Pqbp1, Pcsk9, Zeb2, Mad1l1, Ccl8, Sass6, Mbl2, Cntnap2, Slf2, Htr1a, Csf3, Pebp1,
Ighm, Tbx5, Casp7, Ptpn22, Cyba, Numa1, Bmp7, Palm, Pou4f2, Msn, Mmp9, Psen1, Wls, Pink1, Rims1, Alkal2, Fbxo31, Colec10, Cbln2, Ngfr, Tnfrsf12a, Rnd2, Kat2a, Atp1b2, Ntn1,
Wrap73, Pla2g5, Mfn2, Adcyap1, Atm, Apoa5, Clasp2, Abl2, Aplnr, Bmp2, Snx7, Cav1, Epn1, Snx18, Nck2, Atp5if1, Ppm1e, Git1, Katnb1, Qki, Tacr1, Sh3gl1, Nrg1, Trem2, Itpka,
Trf, Htr7, Fer, Ppfia1, Cflar, Erbb4, Prkaca, Itga2, Ino80c, Ube2c, Unc13b, Ssh1, Bmf, Nlgn1, Zdhhc15, Prkci, Gsn, Fermt1, Aurkb, Rps3, Tnik, Nf1, Parn, Usp44, Add3,
Robo2, Ncapd3, Jmjd4, Ptprz1, Tmem30a, Cep295, Enpp2, Actn2, Smurf1, Ptprd, Mrtfa, Zdhhc5, Rasip1, Snca, Mapk1, Ankfy1, Syt13, Map3k4, Tpm1, Tfpt, Bhlhb9, Btc, Gdi1, Cdc34b, Ddr2,
Fam162a, Rad21, Potefam3a, Trp53, Mylk3, Cnr1, Tox, Rap1a, Gpc3, Ptprf, Prkaa2, Dixdc1, Baiap2l1, Bmp4, Fhod3, Abca13, Cd53, Rreb1, Vegfa, Pld2, Snx9, Gpr65, Gas6, Arhgef5, Htt,
Rap2a, Actn4, Serpini1, Mapk15, Wdr44, Togaram1, Meltf, Nin, Pld3, Cxcl13, Plk2, Braf, Cldn5, Sgk1, Hspa1a, Znrf1, Hras, Syt3, Tulp1, Ddx11, Ntm, Nefl, Syt5, Actr2, Atp10a,
Ankrd1, Grin1, Adrb2, Ppp1r10, Picalm, Cenpe, Ahsg, Ruvbl1, Jup, Fis1, Bad, Rac2, Cul3, Stk26, Src, Lrrn3, Itpr1, Vcp, Ino80d, Pxn, Cul7, Cobl, Gnas, Nlrp3, Pcsk5,
Pak1, Oxtr, Ankrd28, Acd, Sirpb1a, Dock4, Dnm1l, Rock2, Efna5, Mib1, Slc18a3, Msto1, Rb1, Reln, Fbxo4, Clrn1, Grip1, Dvl3, Arhgef15, Masp1, Rhoa, Tinf2, Adam17, Mir124a-3, Cyfip1,
Il15ra, Dcc, Nrxn1, Fcgr2b, Tnks, Slx1b, Dab2ip, Rac1, Fnip1, Pan3, Cux1, Plekhm1, Plxna3, Sele, P3h1, Fuz, Limch1, Cct2, Akirin1, Atad1, Ddhd2, Elavl4, Myc, Myo3b, Pfn3,
Sod1, Pfn1, Shcbp1l, Anxa2, Stmn2, Adnp, Mns1, Kdr, Fez1, Carmil1, Fchsd1, Scin, Cct3, Hip1, Atp7a, Nox4, Afdn, Bbc3, Snap25, Cct4, Abhd17a, Vps28, Ighg2c, Zmynd8, Ppp2r5b,
Lats1, Eif2b2, St8sia2, Prox1, Kctd17, Ooep, Camk2b, Eif4g1, Ppp1r9a, Ltk, Has3, Arap1, Nfe2l2, Igf1, Entr1, Lbp, Plk4, Mapk14, Rit2, Zmynd10, Casp4, Dock2, Agt, Nox1, Tor1a,
Rapgef3, Ins1, Npm2, Srf, Dync1h1, Gsk3a, Dgkd, Tnks2, Megf8, Apln, Wnt7a, Eps8l3, C3, Rtel1, Clu, Islr2, Ap2m1, Fkbp1b, Apoc2, Irgm1, Rph3al, Gm5849, Anapc7, Fnip2, Abl1,
Eps8l1, Spag5, Stx18, Macroh2a1, Lrtm1, Slitrk3, Snap91, Camk1, Anln, Mapk8, Epha2, Plaur, Ccl21b, Abcc8, Rab8b, Iqsec2, Prdm9, Terf2, Kat5, Wasf2, Serpinf1, Masp2, Insr, Rgma, Nrp1,
Rimbp2, Bid, Il5, Espn, Pmaip1, Ppp3ca, Mark4, Dtnbp1, Rufy3, Npr2, Calr, Tnxb, Yme1l1, Nek9, Tcp1, Psmc6, Wnt3a, Kalrn, Pak3, Map6, Lpar3, Plek, Kidins220, Frmd7, Scarb2,
Mstn, Erc1, Fzd4, Nav3, Rhoc, Rap1b, Map1b, Ifng, Nes, Naf1, Apoa1, Il1a, Efemp2, Tnn, Mark2, Hspa1b, Shank3, Il1rap, Cck, Bdnf, Map3k13, Gprc5b, Nckap1, Sirt2, Ccdc88a,
Ctnnb1, Hrg, Cdk5rap2, Usp8, Tsc1, Sf3a2, Rock1, Arf1, Rp1, Rab3gap1, Lmod2, Ercc1, Acsl6, Hspa5, Igf1r, Dbn1, Limk1, Rab21, Caprin2, Mir124a-1, Anapc11, Dmrt1, Snx3, Lrrc4c, Actr3,
Park7, Slitrk4, Trpc5, Pot1b, Gbp2, Sub1, Wnt10b, Mecp2, Plek2, Atg2a, Dock11, Itgb1, Dctn1, Ap2b1, Ntf3, Ino80, Crb3, Pld4, Carmil2, Ncaph, Wdr35, Sdc4, Macf1, Gata2, Ctnnd2,
Robo1, Asap1, Ptn, Lats2, Pum2, Sfrp4, Smpd1, Myo1c, Lmod1, Tlr6, Bcl2l11, Ndel1, Cracd, Ppp2r5d, Ngf, Crtc1, Tirap, Dcn, Akap9, Scarf1, Eif4g3, Apc, Hip1r, Iqsec1, Hsf1,
Trim32, Coro1b, Slain1, Cpeb1, Sdcbp, Sdc1, Ankrd53, Trim58, Rictor, Cdc42ep2, Nck1, Skil, Cdh5, Ntrk2, Cxcl5, Nr1h2, Ptpn11, Xlr3b, Ezh2, Rab3gap2, Edn1, Col16a1, Shox2, Ppt1, Plxnb2,
Nek7, Ptprc, Wasl, Il17a, Prl2c2, Mbl1, Rapgef1, Sema5a, Elmo2, Kif5b, Mavs, Met, Ccl2, Aqp1, Caprin1, Moap1, Sh2b1, Cdc42ep4, Nedd9, Pias2, Epor, Sftpa1, Myo3a, Lig4, Casp1,
Uchl5, Bok, Ace2, Map2k2, Acvrl1, Erc2, Cntn1, Atf1, Ska1, Hamp, Lgals3, Wnt5a, Fnbp1l, App, Mpp7, Il1rapl1, Znrf2, Clasp1, Sema4d, Bak1, Epgn, Chodl, Scn1b, Fscn1, Rnf7,
Amph, Ttbk1, Pcp4, Tlr4, Syt4, Tek, Cnot1, Fig4, Kctd10, Gdf2, Tsg101, Cxcl9, Ube2b, Lyar, Gpc2, Wdr1, Ajuba, Egf, Plk1, Wasf1, Cdc42ep5, Mapre3, Usp33, Ighg2b, Emilin1,
Twf2, Abca7, Ghrl, Cdk2, Tfr2, Pacsin1, Slitrk5, Cd209b, Pip4k2a, Abcb4, Dmd, Tal1, Kif3c, Gpm6a, Lman2, Ncapg, Fcgr1, Rhou, Sumo1, Nsf, Atat1, Usp50, Tyrobp, Eef2k, Cd63,
Siva1, Pard3, Vstm5, Stk25, Doc2b, Shoc2, Capn2, Cfl1, Actl6a, Arrb1, Itsn1, Prkn, Cfp, Myod1, Cdc42, Tppp, Fcer1g, Dzip1, Hgf, Agrn, Ikbkb, Syndig1, Gja1, Casp6, Rgcc,
Flna, Pafah1b1, H1f1, Trak1, Oga, Dnm3, Sema7a, B2m, Ptx3, Pfn5, Nf2, Cct5, C2, Actr5, Ssbp1, Mmp3, Myh9, Apela, Arhgef10l, Atmin, Ccdc15, Rab27a, Myoc, Meiosin, Colgalt1,
Pla2g6, Grb2, Cdc34, Endog, Piwil2, Syk, Akt1, Neurl1a, Hnrnpa2b1, Syt9, Synpo2, Pkib, Tsc2, Adam10, Fpr2, Terf1, Ikzf1, Akap5, Stk24, Ppm1f, Cx3cl1, Pdlim4, Pdpn, Zdhhc2, Elapor1,
Adcy10, Magel2, Tbc1d5, Clec7a, Atp8a1, Mlst8, Myd88, Cd36, Plppr5, Thy1, Islr, Coro1c, Lima1, Ptk7, Rbx1, Tmem67, Pdxp, Smc2, Whamm, Rad50, Rab31, Nek2, Dlg1, Nckap1l, Numbl,
Katnbl1, Septin9, Drd2, Kiss1r, Kirrel1, Mfge8, Wrap53, Ulk1, Ppp1ca, Nckipsd, Pla2g4a, Calcoco2, Klf4, Sirt1, Baiap2l2, Baiap2, Mcrs1, Ntrk3, Ccl19, Rad51ap1, Mtnap1, Plxnb1, Synpo, Adamts1, Cand1,
P2ry2, Prr3, Bicd1, Cfl2, Grn, Dhx33, Clstn3, Synj2bp, Ccn2, Gper1, Mad2l2, Vim, Ptk2, Nsmce2, Crabp2, Cnot6l, Ttbk2, Anapc2, Prkcq, Map2k1, Syt2, Vps35, Smarca4, Cux2, Xlr4b,
P2ry12, Nfrkb, Hap1, Gnl3l, Mul1, Abca1, Cdkl3, Kif3a, Mapk9, Hdac6, Il15, Pdgfb, Arl2, Ppp1r35, Lrp4, Slx4, Dkc1, Cln3, Mllt11, Dynlt1b, Prom2, P2rx7, Syne1, Ighg1, Csf2,
Doc2g, Mief2, Rapgef6, Cdk1, Brcc3dc, Syt7, Ier3ip1, Clec16a, Neurod2, Tlr2, Magi2, Ankrd27, Mff, Pip4k2c, Slc30a1, Dsg3, Poldip2, Gbp5, Ncaph2, Mapre2, Fxn, Ighg3, Med25, Crocc, Bbs4,
Map3k1, Epha3, Sfpq, Xrcc4, Cbl, Pfdn2, Thbs2, Lif, Dnmt1, Rap1gap, Alms1, Sirt6, Axl, Wnt3, Ptpn23, Sh3pxd2b, Mcoln1, Ddhd1, Tgfa, Nabp2, Arhgap32, Apoe, Asic2, Prkca, Syt1,
Lcp1, Micu1, Caly, Plxnc1, Hfe, Musk, Igf2, Marcks, Zdhhc1, Nlgn3, Apoa2, Il1b, Abr, Ephb3, Cav3, Ptk2b, Synj1, Fes, Cntf, Ppp3cb, Ccr7, Drg1, Anapc5, Lrrc4b, Smc4,
Pik3r1, Gpihbp1, Wnt1, Prkd1, Fhod1, Gzmk, Dlg4, Cdc42ep1, Ar, Hdac4, Fbxw8, Cd5l, Tppp3, Ereg, Sirpa, Plcb1, Ap2a1, Yy1, Plk5, Appl1, Rack1, Dab2, Arf6, Apbb1, Prap1,
Swap70, Bmp5, Cd300lf, Crp, Ncapg2, Cdc16, Opa1, Cbln1, Stra8, Cpap, Ndnf, Trpv2, Slitrk6, Styxl1, Lrtm2, Tenm2, Dnm1, Cd151, Foxc2, Slitrk1, Shtn1, Nod2, Retreg3, Myo18a, Golga4,
Creb3l2, Ilk, Itga6, Ptk6, Sema4a, Clstn2, Synpo2l, Syt11, Vamp2, Pick1, Mertk, Mapk3, Abcg1, Mex3b, Ppp3cc, Hoxa13, Sftpd, Ska3, Fcnb, Cul5, Cnot6, Nup62, Gabarap, Ahnak, Eps8,
Pycard, Smcr8, Frmpd4, Nusap1, Trim65, Terc, Ndrg4, Cbll1, Ino80b, Prrt2, Rgs2, Pak4, Pdcd6ip, Plxnb3, Srcin1, Disc1, Trim67, Slitrk2, Bmpr2, Tmem106b, Fyn, Stil, Gpsm2, Ephb2, Adck1,
Lyn, Map2k7, Osbp, Msx1, Terf2ip, Hopx, Ano6, Khdc3, Arrb2, Lrp8, Kit, Nlgn2, Smad3, Robo3, Smc5, Rab40c, Redic1, Dhx36, Angpt1, Mief1, Dstn, Serpine1, Arpc2, Bnip3, Tpr,
Rab11fip3
